Transcription factor: ZAT6 (AT5G04340)
Species: Arabidopsis thaliana
Database: AGRIS AtRegNet

Confirmed direct targets, activated, PMID 26983992 (1):
- GSH1 (glutamate-cysteine ligase)

Unconfirmed indirect targets, activated, PMID 26983992 (5):
PEN3, PCS2, CAD1, GR1, GSH2
